Disease: retinitis pigmentosa 72
Species: Xenopus tropicalis
Database: Alliance of Genome Resources disease annotations
Description: A retinitis pigmentosa that has material basis in mutation in the ZNF408 gene on chromosome 11p11.
Identifier: DOID:0110395
Synonyms: RP72
Parent terms: is a autosomal recessive disease; is a retinitis pigmentosa
Evidence codes: IEA electronic annotation

Associated genes (1):
- znf408 (zinc finger protein 408): implicated via orthology, IEA based on ZNF408 (Hsa)
